Disease: dyschromatosis universalis hereditaria
Species: Mus musculus
Database: Alliance of Genome Resources disease annotations
Description: A pigmentation disease characterized by reticulate hyper- and hypo-pigmentated macules in a generalized distribution.
Identifier: DOID:0060304
Parent terms: is a pigmentation disease; is a Genetic Skin Diseases
Evidence codes: IEA electronic annotation

Associated genes (2):
- Sash1 (SAM and SH3 domain containing 1): implicated via orthology, IEA based on SASH1 (Hsa)
- Abcb6 (ATP-binding cassette, sub-family B member 6): implicated via orthology, IEA based on ABCB6 (Hsa)
